Organism: Homo sapiens
Source: miEAA, NPInter precursor

microRNAs (1):
- hsa-mir-216b

microRNA set: FNBP1P1
